# Woolly hair-palmoplantar keratoderma syndrome

Organism: Homo sapiens
Source: Orphanet rare diseases and associated genes

Woolly hair-palmoplantar keratoderma syndrome is a very rare, hereditary epidermal disorder characterized by hypotrichosis/woolly scalp hair, sparse body hair, eyelashes and eyebrows, leukonychia, and striate palmoplantar keratoderma (more severe on the soles than the palms), which progressively worsens with age. Pseudo ainhum of the fifth toes was also reported. Although woolly hair-palmoplantar keratoderma syndrome shares clinical similarities with both Naxos disease and Carvajal syndrome, cardiomyopathy is notably absent.

Associated genes (1):
- KANK2 (KN motif and ankyrin repeat domains 2): disease-causing germline mutation(s), PMID:24671081

Identifier: ORPHA:420686
Parent terms: is a Autosomal recessive disease with focal palmoplantar keratoderma as a major feature; is a Syndrome with woolly hair
